# Brain Diseases

Organism: Homo sapiens
Source: DisGeNET, curated associations
Class: Disease or Syndrome

Associated genes (25):
- APP (amyloid beta precursor protein): score 0.31; CTD; 1 papers
- IFNB1 (interferon beta 1): score 0.31; CTD; 1 papers
- IFNG (interferon gamma): score 0.31; CTD; 1 papers
- TGFB1 (transforming growth factor beta 1): score 0.31; CTD; 1 papers
- TSC1 (TSC complex subunit 1): score 0.31; CTD; 1 papers
- CDK5R1 (cyclin dependent kinase 5 regulatory subunit 1): score 0.31; CTD; 1 papers
- TREX1 (three prime repair exonuclease 1): score 0.31; CTD; 1 papers
- ALB (albumin): score 0.30; CTD; 1 papers
- CP (ceruloplasmin): score 0.30; CTD; 1 papers
- CYP2A6 (cytochrome P450 family 2 subfamily A member 6): score 0.30; CTD; 1 papers
- KCNQ2 (potassium voltage-gated channel subfamily Q member 2): score 0.30; CTD; 1 papers
- MAT1A (methionine adenosyltransferase 1A): score 0.30; CTD; 1 papers
- MPO (myeloperoxidase): score 0.30; CTD; 1 papers
- OGG1 (8-oxoguanine DNA glycosylase): score 0.30; CTD; 1 papers
- OTC (ornithine transcarbamylase): score 0.30; CTD; 1 papers
- SCO1 (synthesis of cytochrome C oxidase 1): score 0.30; CTD; 1 papers
- SLC1A1 (solute carrier family 1 member 1): score 0.30; CTD; 1 papers
- TH (tyrosine hydroxylase): score 0.30; CTD; 1 papers
- TSC2 (TSC complex subunit 2): score 0.30; CTD; 1 papers
- TYMS (thymidylate synthetase): score 0.30; CTD; 1 papers
- RNASET2 (ribonuclease T2): score 0.30; CTD; 1 papers
- SLC6A5 (solute carrier family 6 member 5): score 0.30; CTD; 1 papers
- LAMC3 (laminin subunit gamma 3): score 0.30; CTD; 1 papers
- STAMBP (STAM binding protein): score 0.30; CTD; 1 papers
- CTC1 (CST telomere replication complex component 1): score 0.30; CTD; 1 papers

UMLS: C0006111
